Organism: Homo sapiens
Source: miEAA, GO Annotations indirect mature

microRNAs (235):
hsa-miR-1-3p, hsa-miR-101-3p, hsa-miR-10b-5p, hsa-miR-1227-3p, hsa-miR-122b-5p, hsa-miR-124-3p, hsa-miR-125a-5p, hsa-miR-125b-5p, hsa-miR-1279, hsa-miR-128-3p, hsa-miR-1285-3p, hsa-miR-129-5p, hsa-miR-1295b-5p, hsa-miR-130b-3p, hsa-miR-132-3p, hsa-miR-133a-5p, hsa-miR-140-3p, hsa-miR-144-3p, hsa-miR-1468-3p, hsa-miR-146a-3p, hsa-miR-148b-3p, hsa-miR-149-5p, hsa-miR-153-3p, hsa-miR-185-5p, hsa-miR-188-3p,
hsa-miR-190a-3p, hsa-miR-1912-3p, hsa-miR-192-3p, hsa-miR-192-5p, hsa-miR-193b-3p, hsa-miR-196a-3p, hsa-miR-198, hsa-miR-19a-3p, hsa-miR-19b-3p, hsa-miR-203a-3p, hsa-miR-204-5p, hsa-miR-20a-3p, hsa-miR-2116-5p, hsa-miR-2117, hsa-miR-215-5p, hsa-miR-22-5p, hsa-miR-24-3p, hsa-miR-2682-3p, hsa-miR-26b-5p, hsa-miR-27a-3p, hsa-miR-29b-3p, hsa-miR-301a-5p, hsa-miR-301b-5p, hsa-miR-302b-5p, hsa-miR-302d-5p,
hsa-miR-3064-5p, hsa-miR-30a-5p, hsa-miR-30b-5p, hsa-miR-30c-5p, hsa-miR-30d-5p, hsa-miR-30e-5p, hsa-miR-3124-3p, hsa-miR-3129-3p, hsa-miR-3151-3p, hsa-miR-3152-5p, hsa-miR-3156-3p, hsa-miR-3187-5p, hsa-miR-320a-3p, hsa-miR-324-3p, hsa-miR-329-3p, hsa-miR-33a-3p, hsa-miR-33a-5p, hsa-miR-33b-5p, hsa-miR-345-3p, hsa-miR-3606-3p, hsa-miR-3613-3p, hsa-miR-362-3p, hsa-miR-362-5p, hsa-miR-365a-3p, hsa-miR-365b-3p,
hsa-miR-3667-3p, hsa-miR-3680-3p, hsa-miR-3681-5p, hsa-miR-3912-5p, hsa-miR-3921, hsa-miR-3940-5p, hsa-miR-3941, hsa-miR-3942-3p, hsa-miR-409-3p, hsa-miR-410-3p, hsa-miR-4252, hsa-miR-4255, hsa-miR-4273, hsa-miR-4279, hsa-miR-4282, hsa-miR-4301, hsa-miR-4304, hsa-miR-4307, hsa-miR-4319, hsa-miR-432-3p, hsa-miR-4423-5p, hsa-miR-4446-5p, hsa-miR-4460, hsa-miR-448, hsa-miR-4482-3p,
hsa-miR-4499, hsa-miR-4507, hsa-miR-450b-5p, hsa-miR-4641, hsa-miR-4645-5p, hsa-miR-4653-3p, hsa-miR-4653-5p, hsa-miR-466, hsa-miR-4668-3p, hsa-miR-4670-3p, hsa-miR-4672, hsa-miR-4673, hsa-miR-4677-5p, hsa-miR-4695-3p, hsa-miR-4724-5p, hsa-miR-4727-3p, hsa-miR-4732-3p, hsa-miR-4755-5p, hsa-miR-4766-5p, hsa-miR-4789-3p, hsa-miR-4793-3p, hsa-miR-4794, hsa-miR-496, hsa-miR-499b-5p, hsa-miR-5006-3p,
hsa-miR-500b-5p, hsa-miR-501-5p, hsa-miR-5011-5p, hsa-miR-507, hsa-miR-508-5p, hsa-miR-511-5p, hsa-miR-513a-3p, hsa-miR-513c-3p, hsa-miR-514a-3p, hsa-miR-514b-3p, hsa-miR-5189-5p, hsa-miR-548a-5p, hsa-miR-548aa, hsa-miR-548ab, hsa-miR-548ac, hsa-miR-548ad-5p, hsa-miR-548ae-3p, hsa-miR-548ae-5p, hsa-miR-548ah-3p, hsa-miR-548aj-3p, hsa-miR-548aj-5p, hsa-miR-548ak, hsa-miR-548am-3p, hsa-miR-548am-5p, hsa-miR-548an,
hsa-miR-548ap-3p, hsa-miR-548ap-5p, hsa-miR-548aq-3p, hsa-miR-548aq-5p, hsa-miR-548ar-5p, hsa-miR-548as-5p, hsa-miR-548au-5p, hsa-miR-548aw, hsa-miR-548ay-5p, hsa-miR-548az-5p, hsa-miR-548b-5p, hsa-miR-548bb-3p, hsa-miR-548bb-5p, hsa-miR-548c-3p, hsa-miR-548c-5p, hsa-miR-548d-3p, hsa-miR-548d-5p, hsa-miR-548e-5p, hsa-miR-548f-5p, hsa-miR-548g-5p, hsa-miR-548h-3p, hsa-miR-548h-5p, hsa-miR-548i, hsa-miR-548j-3p, hsa-miR-548j-5p,
hsa-miR-548n, hsa-miR-548o-5p, hsa-miR-548t-3p, hsa-miR-548t-5p, hsa-miR-548w, hsa-miR-548x-3p, hsa-miR-548x-5p, hsa-miR-548y, hsa-miR-548z, hsa-miR-557, hsa-miR-5583-5p, hsa-miR-5586-3p, hsa-miR-559, hsa-miR-580-5p, hsa-miR-582-5p, hsa-miR-603, hsa-miR-605-5p, hsa-miR-612, hsa-miR-623, hsa-miR-629-5p, hsa-miR-6504-3p, hsa-miR-6504-5p, hsa-miR-6512-3p, hsa-miR-6514-5p, hsa-miR-656-5p,
hsa-miR-661, hsa-miR-664a-5p, hsa-miR-670-5p, hsa-miR-6720-5p, hsa-miR-6728-3p, hsa-miR-6734-3p, hsa-miR-6739-3p, hsa-miR-6740-3p, hsa-miR-6740-5p, hsa-miR-6771-3p, hsa-miR-6781-3p, hsa-miR-6787-3p, hsa-miR-6817-3p, hsa-miR-6832-3p, hsa-miR-6836-3p, hsa-miR-6839-3p, hsa-miR-6849-3p, hsa-miR-6849-5p, hsa-miR-6860, hsa-miR-6869-5p, hsa-miR-6873-3p, hsa-miR-7-5p, hsa-miR-7110-3p, hsa-miR-7156-5p, hsa-miR-7159-3p,
hsa-miR-766-3p, hsa-miR-7703, hsa-miR-7849-3p, hsa-miR-8066, hsa-miR-8485, hsa-miR-885-5p, hsa-miR-9-5p, hsa-miR-92a-3p, hsa-miR-939-3p, hsa-miR-96-5p

microRNA set: positive regulation of ureteric bud formation (GO:0072107)
